Organism: Homo sapiens
Source: Enrichr library Rare Diseases AutoRIF Gene Lists
Set type: genes associated with a disease
Resource: https://amp.pharm.mssm.edu/geneshot/

Genes (9):
ERAS, COL3A1, BMPR2, ACVRL1, HP, PAH, CAV1, EIF2AK4, KCNK3

Gene list: Hemangiomatosis familial pulmonary capillary
